Organism: Homo sapiens
Source: Alliance of Genome Resources disease annotations
Evidence codes: IAGP association of genotype and phenotype; IEP expression pattern

Associated genes (2):
- GSTT1 (glutathione S-transferase theta 1): implicated, IAGP PMID:22766250
- ICAM1 (intercellular adhesion molecule 1): marker, IEP PMID:25495610

Further genes annotated to more specific terms (2):
- CAT (catalase)
- PECAM1 (platelet and endothelial cell adhesion molecule 1)

Disease: venous insufficiency
A vein disease that is characterized by impaired flow of blood through the veins.
Identifier: DOID:10128
Synonyms: peripheral venous insufficiency; Venous Insufficiencies
Parent terms: is a vein disease
Child terms with annotated genes: chronic venous insufficiency (2)
